Organism: Drosophila melanogaster
Source: Gene Ontology annotations
Aspect: biological process
Evidence codes: IBA biological aspect of ancestor; IDA direct assay

Genes annotated directly (5):
- Regnase-1 (Regnase 1): involved in, IBA
- Tis11 (Tis11 zinc finger protein): involved in, IDA PMID:22253700
- Marf1 (Meiosis regulator and mRNA stability factor 1): involved in, IDA PMID:30279526
- CG42360 (uncharacterized protein): involved in, IBA
- gw (gawky): involved in, IDA PMID:30279526

GO term: 3'-UTR-mediated mRNA destabilization
An mRNA destabilization process in which one or more RNA-binding proteins associate with the 3'-untranslated region (UTR) of an mRNA.
Identifier: GO:0061158
Parent terms: is a mRNA destabilization
